# Fibroblasts, Peritoneum

Organism: Homo sapiens
Source: singleCellBase
Tissue: Peritoneum

Markers, PMID 33398161 (2):
COL1A1, COL1A2

Papers: Single-cell dissection of intratumoral heterogeneity and lineage diversity in metastatic gastric adenocarcinoma
